Organism: Xenopus tropicalis
Source: Gene Ontology annotations
Aspect: molecular function
Evidence codes: IBA biological aspect of ancestor; IEA electronic annotation; ISS sequence or structural similarity

Genes annotated directly (4):
- znf574 (zinc finger protein 574): enables, ISS
- ola1 (Obg-like ATPase 1): enables, IEA
- nmd3 (NMD3 ribosome export adaptor): enables, IEA; IBA
- eif6 (eukaryotic translation initiation factor 6): enables, IEA; IBA

Genes annotated directly: enables, IBA (4):
ltn1, malsu1, nemf, mrrf

GO term: ribosomal large subunit binding
Binding to a large ribosomal subunit.
Identifier: GO:0043023
Parent terms: is a ribosome binding
